hsa-let-7e-5p (part 1 of 3)
Homo sapiens, DIANA-TarBase v9

Targets supported by CLASH (5):
- CDCA3 (cell division cycle associated 3)
- RAI2 (retinoic acid induced 2)
- SEMA4B (semaphorin 4B)
- SPN (sialophorin)
- SUB1 (SUB1 regulator of transcription)

Targets supported by CLASH, HITS-CLIP (6):
- CENPP (centromere protein P)
- GTPBP8 (GTP binding protein 8)
- MARCHF5 (membrane associated ring-CH-type finger 5)
- PPIG (peptidylprolyl isomerase G)
- RACGAP1 (Rac GTPase activating protein 1)
- SERBP1 (SERPINE1 mRNA binding protein 1)

Targets supported by CLASH, HITS-CLIP, Luciferase Reporter Assay, PAR-CLIP (1):
AGO1

Targets supported by CLASH, HITS-CLIP, PAR-CLIP (15):
CDH18 SVIL GLUL LRRC8A PDCD11 ANKRD40 RRAGC ZNF451 STARD7 RSL1D1 PGD XIAP SUPT4H1 LSR H2BC18

Targets supported by CLASH, HITS-CLIP, PAR-CLIP, qCLASH (11):
MT-ND3 ZNF236 MT-ATP6 MT-ND1 MT-ND2 YWHAQ MT-ND5 NCBP1 MTMR14 GNG5 DHX15

Targets supported by CLASH, HITS-CLIP, qCLASH (3):
MT-ATP8 MT-CO3 UBE2V2

Targets supported by CLASH, PAR-CLIP (3):
HLA-C, RPL27A, VGLL4

Targets supported by Chimeric fragments (4):
CENPQ, DLX2, HOXD10, MAL2

Targets supported by Chimeric fragments, HITS-CLIP (5):
- CEP120 (centrosomal protein 120)
- CTR9 (CTR9 component of Paf1/RNA polymerase II complex)
- DERL2 (derlin 2)
- GTF3A (general transcription factor IIIA)
- HAND1 (heart and neural crest derivatives expressed 1)

Targets supported by Chimeric fragments, HITS-CLIP, PAR-CLIP (25):
- BTBD3 (BTB domain containing 3)
- CFL2 (cofilin 2)
- DDI2 (DDI proteasomal shuttling factor 2)
- DHX34 (DExH-box helicase 34)
- DICER1 (dicer 1, ribonuclease III)
- DLAT (dihydrolipoamide S-acetyltransferase)
- FBXO46 (F-box protein 46)
- GPR63 (G protein-coupled receptor 63)
- HNRNPA0 (heterogeneous nuclear ribonucleoprotein A0)
- KMT2A (lysine methyltransferase 2A)
- LCP1 (lymphocyte cytosolic protein 1)
- LGALS3BP (galectin 3 binding protein)
- NAP1L1 (nucleosome assembly protein 1 like 1)
- PALS1 (protein associated with LIN7 1, MAGUK p55 family member)
- PEG10 (paternally expressed 10)
- PMAIP1 (phorbol-12-myristate-13-acetate-induced protein 1)
- QSER1 (glutamine and serine rich 1)
- RRAGA (Ras related GTP binding A)
- SLC7A6 (solute carrier family 7 member 6)
- SMG9 (SMG9 nonsense mediated mRNA decay factor)
- TLCD3A (TLC domain containing 3A)
- TNRC6B (trinucleotide repeat containing adaptor 6B)
- VEZT (vezatin, adherens junctions transmembrane protein)
- ZFHX4 (zinc finger homeobox 4)
- ZNF200 (zinc finger protein 200)

Targets supported by Chimeric fragments, HITS-CLIP, PAR-CLIP, qCLASH (9):
AGO2 APPBP2 B4GALT5 FBXW11 JUN NUCKS1 TXLNG VIM ZNF12

Targets supported by Chimeric fragments, PAR-CLIP (1):
EIF3I

Targets supported by HITS-CLIP (4204):
BIN3 HAPLN4 CCDC85A ENSG00000260272 DLX6 PPP4R1 UBE2V1 LRRC4C ABTB3 HINFP ENSG00000258653 LZTS3 MECOM PRIM1 NXT2 CTDP1 RAB1A KIRREL3 CRIP1 STMN2 MRPS10 MAPK8IP1 NEFH UBE2J2 SFRP1
TRMT9B PLCH1 PHACTR1 CAMK1G TPTE GPR37 PLA2G7 RNF182 DIO2 SLC39A10 GIMAP8 DPT TM2D1 DCN CCDC47 CIAPIN1 HFE SLC25A27 KIAA0319L KCTD3 NECAB1 NT5DC1 GPATCH1 TOLLIP PKD2
DSP MEGF10 ENSG00000284952 BLOC1S5-TXNDC5 TUFT1 PLLP TUSC1 ENSG00000276087 CHRM3 TMED3 CNDP1 ARMC12 NAA10 C1orf115 CSPG5 POLR1G IVNS1ABP MRTFA ZNF808 RANBP17 TPST1 C3 GPR158 IGFBP4 UTP18
PNMA3 CHMP2A RNF180 PSMB4 CAMKV MLPH NDN ADAMTS19 MAD1L1 THBS2 PIGH HDAC11 FBXO2 SRBD1 METTL25 OLFM4 MARVELD3 NFKB1 EPM2A MLH3 TPTEP2-CSNK1E SLC11A1 RFC3 ZNF821 TRIM3
LONRF1 VCAN DHFR ENSG00000255872 STUB1 EIF3D CENPF POLA1 TTBK2 COL25A1 ASB18 SCCPDH RYBP SAP18 KLF15 SLC30A5 ENSG00000260537 TIMP3 SH3BGR PAQR6 DYNC2H1 MSANTD3 PGRMC2 CHN1 COL24A1
AASS IFT70B NDUFAF7 SHISA6 CNTNAP5 PRUNE2 RUMY2 KIAA1549L INSYN1 GATD1 ZNF354C CCDC3 LUC7L3 ATRNL1 ADCY4 SLC25A40 ENSG00000287856 LTBP1 ZNF492 ERCC5 UACA PDXDC1 KIDINS220 PIGV BIRC2
LDLRAD4 BMERB1 P4HTM TDRD1 ESRRG F2R KIF4A TTBK1 IL18BP APBA2 TCTA GLT1D1 ADAMTS15 PDGFA SMN2 ZNF506 RWDD4 MYL12A ENSG00000285827 PICK1 CASP1 DRAXIN ENSG00000271698 ENSG00000254706 ENSG00000269547
LOC128031836 NUDT11 PAX9 HEATR1 WASHC2A RNF228 B3GLCT PLCL1 PCID2 DLG3 CPM ALS2 PIR TACSTD2 MKRN2 PGR ANKRD2 MAP3K1 MBLAC2 ERMP1 PCDH19 ENSG00000251537 COG5 SEC11C LOC122455342
ZNF285 PCDHGA4 COG6 MARCHF4 HHIPL1 C2CD4A ENSG00000258465 CEP43 SLC7A7 NAPEPLD LURAP1L PRIMA1 GAL3ST4 KLHL12 ZNF415 KLC4 PIM1 SLC49A4 TAF3 IL1A ALOX5 NCAN TTF1 SMC6 GRIK4
ZNF25 IL17RD ELN RHBDF1 TTK UNC5C KIFAP3 CKMT2 HCN2 KCTD8 PNMA2 CC2D2A TAFA5 TK2 CDK14 RPS6KA6 NUDT15 MED4 EYA1 NFKBIZ B4GALT2 CXCR4 NACAD ENSG00000285245 DOK4
ST8SIA6 SLC35F1 ENSG00000283977 COG1 HLA-DQB1 COG7 ZNF382 HCRTR2 ZNF624 KCNJ2 RFX6 CCDC91 GOLGA7 SPRY3 FAM32A CRADD KCNS1 SLIT2 ENSG00000285589 MAEA TVP23B HMGN5 NRROS KLHL4 NCOA5
PAQR8 DUSP14 PCDHGA8 NRK GPNMB CAMK2N1 FGFBP3 SFXN3 CPA4 TMEM100 SLC20A2 PPAN ENSG00000259522 ARL3 DAPK2 ENSG00000258830 BCO2 PBRM1 GADD45A MAL C3orf80 CDT1 CD36 POC1B TBC1D23
FBXL13 MPO FAM135B NDUFB4 SLIT3 ETAA1 NFIA ENSG00000283515 ENSG00000254553 JMJD7 JAZF1 CEP76 GABBR2 MID2 KDM7A DKK3 CCDC80 LLGL1 SSBP4 CUL5 SERPINA3 IQCK CLCN6 TOR1B TRIM26
MYB ARMH3 ADCYAP1 UGGT2 B3GNT7 EID1 MAP4K2 MED6 REV1 LRRC34 BAIAP3 DEGS1 ZNF579 EDA SPOCK3 SH3TC2 PPY ZNF257 SAMD8 XRCC5 CFH RGPD8 YBX1 BCS1L TCEAL6
DOCK5 PTPRQ ENSG00000285505 GBP3 SLC1A7 MBTPS2 IDH1 MAPRE3 ADRA2A ENSG00000257390 ME2 VSIG4 PCDHGB5 ZNF639 DCHS1 DISP2 DNAH14 ENSG00000285791 ZCRB1 POLR2J3 MPDZ ZNF221 ASTN1 GRK5 SNPH
HOXC11 RAPGEF2 DIABLO RTL8B ATP5MF-PTCD1 APOB SLC25A42 RFPL2 CD40 ENSG00000290318 TSHZ1 SLC4A5 CHRM2 ANGPTL2 ENSG00000288520 CLEC2L APC2 PLA2G12A LRP12 SPATA6L OGFRL1 C5orf22 SSBP1 SLC22A5 EMILIN2
DAP3 SDK2 ACSL1 APCDD1 ZW10 BAG3 SLFN11 ELF3 RAB11FIP3 AGAP9 TNNC1 ZNF354B APMAP ZBTB12 RPS15A SNURF DHX33 ARL13B DBT EPM2AIP1 ENSG00000196826 GRM3 PLEKHG1 ANKRD24 GPR155
ISLR RETREG1 PPP4R4 COL14A1 ZBED3 JDP2 ENSG00000286132 CACNA1C MCMDC2 FGD6 FIBP TGFB1I1 PPFIA4 WDR5 GLRX3 ENSG00000267168 PIK3R3 PROKR2 IFT22 TXNDC17 ENSG00000197991 ENSG00000267261 GNPAT PCDHA10 ENSG00000285943
STC1 RPS14 DRAM2 ZC3H15 CCZ1B ST6GALNAC2 PCDHGC5 ADRA1B SAP30 ENTREP2 RASSF1 ENSG00000285932 PCDHB9 INKA1 DCAF11 AASDH POLH EOMES PRPH2 GABRA2 HMCN1 TMEM68 ITGA2 TEX26 SLC6A11
VPS8 EPHA1 PCDH8 PSAT1 JAM2 SCAI ALG8 PIK3CA MYBPC1 SAFB CSMD2 RCAN1 SPEF2 CDKL5 KCNV1 SEC24B SLC7A8 OPCML JAKMIP2 DSCAM DCAF6 SGSM1 ARHGDIB ST18 SLC39A4
ENSG00000283782 ALDH2 HMOX1 ENSG00000283321 ZNF302 TDRD6 TIMM23 ATP6V0E2 LDB2 OVCA2 SLC43A3 ZNF669 EPHA4 SLC35D4 SCNN1G SLC16A6 RASD1 OSTC MATN3 KCNAB2 SNIP1 GATAD1 ENSG00000288564 CDH20 DBR1
GPS1 NAA35 ENSG00000260914 ZNF836 NUBPL FAM228A SPOUT1 SLITRK4 SEPTIN3 PPEF2 DDX23 DNAJC3 BBS10 NLGN4Y SEC22A CEBPZOS ELAVL3 IQCN GGPS1 ZMPSTE24 PCDHGA3 PKP3 NDUFC2-KCTD14 HERC3 RGS17
ALOXE3 ZNF136 CD99L2 RASEF BEX4 CARD19 COL5A3 RPS6KA2 DCLRE1C ENSG00000286001 PLBD1 NMNAT2 KIF21A PPA2 GPR137C BAG2 FBH1 TMEM150A TRIM60 PASK TMEM62 CDC42BPB LMO3 FBN1 SAMHD1
ENSG00000256861 LONP1 BABAM2 CNOT2 KEAP1 GREM1 ECI2 DZIP3 UBE2C DBNDD1 YES1 COXFA4L3 MVP JTB IL27RA LCMT1 OSGEPL1 SPDL1 DZANK1 SMIM7 SGO1 RASIP1 C6orf47 GCNT4 ZNF234
COX16 OTULINL WSCD2 TRIQK UBE2B MAGEE1 PJA1 PCYT1B NWD2 GDPD5 DBI TMEM106B RUMY4 SLC6A7 MTFR1L FXYD6-FXYD2 IL22RA1 FST KIN USP44 CDIN1 MBOAT1 ERI2 JADE1 NDUFAF3
RIMS3 RNF152 EFNA5 MRE11 TCAP EBAG9 CNTFR WRNIP1 NEGR1 SRXN1 ALDOA DTNA RASGRP2 EIF5A FBXO36 SCOC WTIP DHX36 ACADVL PRDM5 CELF4 CENPU FBLN7 ENSG00000262302 DUSP10
CALN1 ADAM22 ENSG00000268083 MAPT ACOT7 HADH MATN2 RAB1B DYNC2I1 PFKFB1 CEACAM6 HAP1 CEP68 VIPR1 DYNLT1 ENSG00000285816 STBD1 MRPL44 GLI3 RGL2 AP4M1 MTFMT CFAP184 RFXANK ZC3H12B
MTO1 PRR16 SLC2A9 FBXW7 GSN DOCK2 SLC8A1 ARMC8 TIMCC PPA1 ZNF331 ENSG00000271949 SLC4A4 COL12A1 ZNF732 CCDC92B EXD2 ENSG00000285837 LRRK2 ACTL10 SCUBE1 IQCB1 ARHGAP8 ZNF500 XKR7
SH3D19 CLIP4 ZC4H2 GCOM1 RIN1 FMN1 CNKSR3 ASPHD2 GRIA1 ERO1B MROH8 UST GABBR1 RUNX1T1 ARB2A KCNIP1 PHYHIPL SYT13 INTS14 PPP6R2 DNAAF9 GALNT11 HERC4 PRIM2 USP8
ZNF320 CHMP1A PSMD11 TPP2 ADAMTS12 ITPKA NBPF19 RNF103 MORC2 CCSER2 KCNC2 ARL2-SNX15 DISP1 DNAL1 TMEM51 DTWD2 DUSP6 ZFP2 EPYC RAB8A FN3KRP MINPP1 NNAT FEN1 IQGAP2
PTRHD1 PITHD1 IL11RA SLC9A8 CROT TM6SF1 ZNF530 NYAP2 EFS P2RY12 TNFRSF10A FSTL4 PCDHA9 DNAJC2 ZBTB46 CPNE8 COMT FGD4 FKBPL TAP1 CCDC90B TMEM150C ENSG00000258539 ZNF383 IFNAR2-IL10RB
BBS1 AGR2 PCDHA1 RALGPS1 KBTBD11-OT1 PLXNA4 PEX5L GEMIN7 RELN ST3GAL2 CST3 GAS2L1 MYH6 FMO2 OSGEP FRAT2 MRPL45 BOC SYNJ2 SKA2 TIMM17A ZNF507 GLDN TSPOAP1 LRRCC1
IDI1 ISOC1 ALKBH1 C1orf116 ITGB1BP1 ENSG00000280893 TYW3 C6orf62 VWA8 LIG1 STAB1 RRP1B DHX16 DLGAP5 ENSG00000285218 HAT1 SUPT7L ALPK1 EXOSC8 ENPP5 CNFN GNL2 TMSB4X MOXD1 TNPO3
PLEKHG4B ZIM2 THADA CSNK1G3 MPC2 KCNIP4 DLGAP2 HYAL3 BCL2L2 KCNH7 LRRC4 ZDHHC13 ANXA2 HNRNPH3 GLP2R WRAP53 CACNG8 C1QL4 GIT2 PSMD5 ADAT2 ALG13 TMEM53 MUC6 NUDT13
CSTF2T TTC9B ENSG00000256349 SULT2B1 CNEP1R1 PTGS1 CD82 ARMCX5 CABP1 TRAPPC8 CACNG2 TESPA1 PCDHB11 MKX SAPCD1 GBP2 PLAT AFP DPY19L4 LARP1B PPP1R35 DUSP19 CAMKK2 CSRNP3 PLEKHM1
NEFL MYL12B UIMC1 GPR27 ENSG00000255330 KLHDC1 CCT5 RIOK1 PSMA5 DCUN1D5 FARSA GTF2H5 TCEAL9 TBP CELA3A CHCHD4 ENSG00000288637 FAM219B CADPS2 C9orf40 SLCO5A1 WDR19 MFSD6 EXOC2 LRFN5
RCAN2 C5orf63 CBX3 BORCS5 RUVBL1 ERAP1 TFCP2L1 SOX21 ITFG1 PCDHGB4 HOXC10 VLDLR STOML1 NT5C1B-RDH14 ENSG00000266086 RAB3C EIF2B4 GATB DEGS2 IFT88 METTL18 EIF1AY LANCL2 PDCD1LG2 PTPRO
ULK2 DHX29 WDR73 ZNF606 AGTRAP OCLN FGA INO80E GLRA2 OPALIN DPY19L3 ENSG00000285777 SCN1A WIPF3 SETD6 COX18 LMF2 RPH3A ACAT2 PPM1E DSTN LMO7 GRB10 PCMTD1 BMAL2
TMC4 MIF KIF5A PRDM10 MYOC ING2 CSPP1 IFT80 SHH MPP3 MYH11 GSTZ1 PDCD7 NALCN MGP BAIAP2L1 LRRC4B EPHA6 MINDY1 ARHGEF5 LPCAT2 SLC7A14 ENSG00000285330 PRODH2 ZNF671
YEATS2 VIRMA NGLY1 LTBP2 ENSG00000285382 ZFTA GRK6 HUNK MOV10 LPIN1 RIMS1 SSB CAMK2A ACAD10 ENSG00000288591 C1GALT1C1 SRSF12 SDC4 ENSG00000288640 IPO13 MOBP LRRC3B JMJD4 TRABD2A PRXL2A
INPP5F WLS ATG7 SPECC1L PDZRN4 COX5A DLX3 CYB5R5 ENSG00000261915 SARNP ARHGEF38 YTHDC1 PCSK5 GDPD1 PNPT1 DMPK STMN4 SH3GL2 COX20 BRINP1 SSC5D RFK TLCD4 PTGR3 FBP1
SRD5A1 TNNI1 OTOGL KDR ARFIP1 PKN1 PPP4R2 SEC13 CAMK4 LIPA SLC4A10 REG1B ZNF441 ZNF626 HDHD5 OGN YAP1 ARID5A SYNPR EVC SRPX2 ZNF839 MINAR1 DNAH2 GAB1
MYOM2 ERICH3 DCLRE1A LTV1 SYTL2 RWDD3 WWTR1 CEP135 SERPINI1 EHBP1 PADI2 ENSG00000250264 ST8SIA2 CYB5A AP1AR RORB PCDH17 TMC5 GAL3ST1 PRDM16 RNF149 PDGFRA TMEM231 KCNF1 SLC35G2
NUPR1 HROB PLP1 PCDHGB1 GOLGA5 ABCE1 NRGN PNISR SEMA3G ABAT ORMDL3 FGF12 PRMT8 SLC38A11 CC2D1A SFXN5 PNPLA7 EHBP1L1 TCERG1L MRPS27 BCAN SEPTIN5 FERMT2 GRIP2 SORCS1
TMCC3 ENSG00000266302 ZNF620 DET1 SEC14L5 H4C9 SEMA3B LZTS2 AKAP6 CSTB DISC1 TRMT5 HADHB ENSG00000285942 ECM1 MPND ARSK UNC5A C7orf25 MMP1 CRIM1 PIGY NDUFS8 TRIM35 ZPR1
FAM234B MORC3 MIMS2 SAR1B TMEM107 CNTN2 CYP20A1 SLC12A5 ERLIN1 ERBB4 TAS2R4 FBN3 CASP5 PCDH11Y ARF6 RASAL1 DCLK1 RSPO2 ENSG00000262560 TRNT1 IGFBP3 SLC2A10 PCDHA11 GRID2 ANOS1
LHFPL6 SEPHS1 ANK2 RNF144A PHF11 KHDRBS3 ALPI ZC3HAV1L ZNF540 PCED1A DPM1 RFX3 PFDN1 GNG4 ARFRP1 SH2D3C GLRB RNGTT FABP5 TDRD5 SPRED3 GUF1 GPSM1 TMED7-TICAM2 ENSG00000285404
B3GALNT2 CORO7 RNF7 ACOT13 FANCL UCHL1 PRDX1 SLC1A1 STARD3NL CYB561D1 GC DAAM2 RRS1 EIF3B RBFOX1 PSD USP40 SPTBN4 BCL2L12 ABCC11 BMP1 NMT2 STYX PLPP5 SCD5
DMBT1 IPPK EPB41L3 SV2B NPIPA7 ZNF845 ETFA TNR CMKLR1 YIPF5 TADA1 PDE8B NET1 RBM4B TLR6 CLCF1 ENTPD4 DGKK STARD10 SFMBT2 PLEKHH1 ZNF595 RPL13A NEK10 KLHDC2
PPP5C FIBIN ENSG00000257341 SLC16A10 KL NOP14 SUSD4 FUT9 MDFIC PDE4DIP GUCY1B1 FAM131B DDX3Y FIG4 ARHGEF37 CRELD1 TSPAN18 KLHL27 STX16-NPEPL1 ATCAY PCDH1 PTPRT FSD1L EBF3 SULT1C4
MYCL GABRG2 SREK1IP1 EGFL7 ENSG00000289692 DPP10 UFSP1 ARPC1A PRKCZ HBA1 SYCP2 UNC119B ZNF337 RASGRF1 ENSG00000271741 IFT46 CEPT1 TLK2 NTN3 SRRD PGA3 SYT6 SPARC ZMAT1 ABCA12
CBARP TTC13 RPS3A ZNF667 POU5F2 FAM184B AFAP1L2 SPHKAP NDC80 GPSM2 APCDD1L RANBP1 TLCD3B RCBTB1 SLC30A8 GVQW3 ENSG00000287694 BTN3A2 FOXQ1 TCN2 ART4 SLC2A13 NICN1 ANKRD29 NLRP1
MYRIP PLA2R1 TGIF2 B3GALT2 G6PC1 AACS ANKAR DUS4L-BCAP29 ENSG00000256206 ALDH4A1 RIN3 KIAA1958 C1orf226 BIVM PRPS2 AGRP MCAT RIN2 DROSHA CDC16 CARMIL3 TMOD1 SLC6A4 ZFY INTS15
NPHP3-ACAD11 LSAMP TXNDC9 CENPV ENSG00000270149 SLITRK3 RRP8 NOVA2 TRAPPC14 FOCAD STXBP6 PANX2 WSCD1 ZNF502 LMBRD2 ENSG00000273167 HTR5A MTUS2 CHRNB2 SYS1-DBNDD2 SYN3 UPF3A TTC39A RIMBP2 PRKCB
JPH4 PLPPR4 RHOBTB1 ENSG00000285901 KLF5 RPS6KA1 DUSP23 SHTN1 FHL1 RTN1 DOK6 NID1 LIN54 ACTR8 SPTLC3 FCHO2 POLK LRMDA ACACB ABCA5 KIF13B ENSG00000261732 MFSD2B OLFM3 TBC1D22A
STXBP5L PCNP ENSG00000285635 KIAA0825 BHLHE41 EIF3E ASAP3 EXOSC6 ADAMTS8 FBLN5 XRCC6 STK3 CBX1 GORAB SYT11 AK3 CARNS1 FZD4 PPP1R3D CA11 CC2D1B SVEP1 HMBOX1 ZNF99 EFNB3
UBE2I C6orf163 PMP2 LPIN2 TC2N KLHL26 DENR NCAPH SCHIP1 CAMK2N2 OR10D3 ZNF71 GEMIN5 ADGRB1 CSNK2B ENO2 UBIAD1 MYORG ZNF282 PKM CYYR1 SMN1 MRPS18A SRL ENSG00000260342
BAK1 RPL29 SMARCA2 ORMDL1 RC3H2 KCNK2 CACNG4 DDN RNASET2 DACT1 NKX6-2 KICS2 PDCD6-AHRR NSG2 CNTNAP4 GPR37L1 H3C1 ENSG00000267477 PFDN4 EZR ENSG00000274944 PDIA6 SLC34A2 RPRM ENSG00000273259
AKTIP IFI27 SNX24 EFHD1 HAUS8 PTH2R FAIM ARHGAP45 EVL SERTAD4 ZNF572 POLR3B BDKRB2 CEP41 ICAM2 MDH1 ENSG00000286192 AHCYL1 FRAT1 ZBTB43 KDM1B FAABTP DTX3 APRT LRSAM1
CACNA1S EPN3 ECT2 NALF1 LYPD5 GGCX CCDC142 ENSG00000273217 ZNF426 TM2D3 HAS1 GPR85 AFF3 PCDHGB6 NSG1 NRDE2 PIANP CXCL2 ABCC2 CABS1 ADAMTS4 LPAR4 RSAD2 MGST2 PARVA
MED7 MED30 ATL1 C6orf141 SLC38A9 MARCHF1 ARHGEF6 DTD2 ENSG00000259753 RAB19 C4orf33 CARMIL1 WDR54 NINJ1 PDE8A MAP7 FCGBP ALDH3B2 KY LMCD1 PARL THRB ITPKB GALNT17 TMEM54
ZC3H13 ARMCX5-GPRASP2 ENSG00000255508 TMEM263 NOVA1 AHI1 NAGK EIPR1 OLFML2A ERV3-1 OR2L13 FAAH CTDNEP1 GRHL1 ZNF358 ENSG00000272921 ATP2B2 ZSCAN21 ANTXR2 KAT14 ST6GALNAC5 ATP10A SEPTIN2 CDK5RAP3 CACNA2D3
SAMM50 WDHD1 EIF4E PCDH9 ENSG00000288725 FRMD5 SPPL2A GLTP FGF13 SPATC1L ACADSB SHROOM4 STRN3 LRRC2 DDX59 H2AC25 ENSG00000273049 ENG MCF2L USP6NL UBE2L6 TRAPPC2L KCNJ9 MAB21L1 HABP4
ACOX1 TBC1D2B NCBP2AS2 ERCC6L2 CPPED1 PRODH AGPAT4 L3MBTL1 YIPF4 ZNF696 VAMP5 EFNA1 CREG2 MDH2 PABPC4 TRIM67 ZNF558 VEGFC ERC2 CMTM4 MYEF2 CCDC136 ITIH5 SH3KBP1 GPM6A
KLHL9 RNF141 FKBP14 ATP7B ST8SIA3 VSIG10L MOCS3 GHR CHST11 PEF1 RMND1 NBEA ENSG00000285542 PLEKHM3 AUH HECTD2 TRA2A SLC9A2 LRRTM2 ENSG00000273155 AK9 TNK1 SLC23A2 TSNAX-DISC1 RHNO1
USP2 ZNF593 ADGRB3 LSM7 OSBPL2 MAP2K1 TP53BP2 KCTD6 PCDHAC1 ALPP LY6K AFG2B ANKRD18B HOXA4 ZBTB16 SLAIN1 RAB11B MAD2L2 LGALSL ZFAND4 ENSG00000258064 ADCY2 TRA2B NUP85 COMMD9
KBTBD11 HFM1 KDM4C TAF13 NAAA GHITM CADM3 GLOD4 SCAMP1 EMC6 DNAH9 LAPTM5 SPACA9 SLC25A4 LUZP2 ZNF430 PANK4 ZNF276 CTNNA2 C18orf32 SEZ6 RBM18 APPL2 PLXNC1 LRRC70
SYNE1 RSPRY1 PPP2R3A UBE2F-SCLY SLC35D1 ZHX1-C8orf76 MAMDC2 ENSG00000214265 MAP2K4 STX12 FGFR2 KCNJ10 SRFBP1 TRIM66 PSD2 TOP1 ENSG00000285897 HPS3 SCN5A TP53I3 LRCH1 ERG28 CDH13 RFXAP KCNJ3
MAP6 ZBTB8A PKIB PCDHGA9 REXO5 RNF34 NDUFA9 SEPTIN6 ZNF263 RPSA USP14 RXYLT1 SLC8A2 DARS2 TBC1D7 IFNAR1 RGS18 ARPIN AKR1C4 SLC24A1 SPG21 NPTXR TM4SF4 DOC2B MAP1LC3B
PRRG3 NRCAM TALDO1 RIPOR2 MUC16 WDR89 PHTF1 UGGT1 RPL26L1 INO80 MIEF2 UTS2R USP25 ENSG00000267022 SPTLC2 ACOX2 TTL MAML3 SH3RF3 ENSG00000255639 PAK6 PLRG1 RHEB BAG1 SNAP91
PLPP4 IFI6 CADPS PTP4A1 SH3GL3 ISCA2 NPIPB15 HSPA1B ARMC9 KIAA0408 SLC67A2 PCDHGB7 MAS1 CTIF SHISA9 CDCA7L DIRAS2 SIDT2 ESCO1 SKP1 RBFOX3 MGAT4A ANKRD34C ZDHHC22 C1QTNF3
FASTKD1 PDE1A ANKRD44 GPRASP1 SUPT20H ITGA11 RAB4B-EGLN2 AMER3 ENSG00000291240 GNA14 ARAP1 POT1 NELFB PDE6D TPRG1L LIPT2 GMPR PXDC1 ZBTB47 TMEM183A PRKX PPIC ELOVL4 KLHL2 RBKS
EHD4 BBS2 TMEM182 HHATL THAP2 CHST7 MCHR1 SMPD2 APOLTP CTNND2 GPR139 SERPING1 GALNT4 MRPS25 A2M REG3G SLC16A11 ATP4A UBE2J1 RGS5 AFF2 OAZ1 GMFB LCORL STYXL2
CDON INSRR NTNG2 AC132217.2 HAX1 ABHD10 ACTG2 KLHL29 CNTNAP3 ENTPD6 ADAM32 DGKE FOXO3B RMDN3 CHRDL1 TAF1C TBC1D4 LGALS8 TOP3A PPP2R2B IQSEC1 PGAM2 VWA1 SLC37A2 CELF3
ZNF365 FUCA2 ACTRT3 GALK2 ZFP14 ZZZ3 BTK RAP2C NOL10 ZMYM1 NGEF DPY19L2 SIDT1 PCDHB4 SLC16A2 ENSG00000289697 STX2 ZNF74 FAM111A KIAA1191 IFITM3 LEO1 RANBP3 ENSG00000257767 COMMD3-BMI1
UBA7 ERCC4 SLC18B1 OTUB2 P3H3 NUDT12 BUB3 CITED4 NAPG PLCE1 INVS RAMACL TCEA3 ENSG00000262304 ANKRD27 UBA5 GJA4 KCNJ4 LAPTM4A SRP72 ENSG00000288710 HMG20A MPPED1 NBEAL1 NOD1
HS3ST5 RPS6KL1 PRKAR1B NEDD9 TTC8 GOLGA8A ENSG00000272916 NR3C2 C11orf87 LRRC49 CSMD3 BRD10 PGBD5 TIMM23B-AGAP6 TGFA OR2L3 GJD2 PIP4K2A B4GALT4 CDH23 ENSG00000257411 S100A1 CERK GZF1 ITPR2
SLFN5 ZNF35 CSPG4 COL1A2 DNAJC15 CNTN4 TF GPATCH2 TRMT10B ENSG00000267303 TSPAN4 RABGAP1L STOX2 KIZ DUSP26 STK17B RPS6KA4 CCDC59 ZNF284 PDE10A TTC28 CEP57L1 CLIP3 TARS3 PRSS16
PRLR ENSG00000285779 PON1 MAGOH CHMP4B IL1RAP AVL9 SSTR2 RFTN1 C8orf48 LDB3 LOXL3 COPS8 CNKSR2 TAF5 FOXF2 DNAJB5 ATP2A1 MEGF9 ACTL6B HSD17B7 KITLG ATP5PO GREB1 ENPP2
KCNK10 PPP3CB GABRB1 MYO18A ALDH5A1 OLFM1 ENSG00000282034 MAP3K12 ENSG00000269242 GOLGA7B TWF2 NUCB2 CHRDL2 OSTF1 STX1A SIPA1L2 INPP5B ABHD16A TMEM254 MYBL1 EGLN1 PRICKLE2 RNF138 PRPF18 SEPT5-GP1BB
ENSG00000291314 SGPP2 H2BC7 ZNF641 HARBI1 FANCB NAP1L3 ZSCAN12 SSTR4 LTB4R2 CDC5L FKBP3 ZNF879 FMR1 ADAMTS5 TMEM265 DNM3 SULF1 RFC2 DYNC1I1 EML5 SCGB2B2 MICU1 ENSG00000262730 TRPS1
MPST PMPCB SENP7 RAVER2 PER3 TMEM47 ZNF746 CCDC158 PEG3 GABRA4 FNTB SAMD10 USP51 KCNA6 QDPR COL5A2 DIAPH3 SEMA5A SLC27A2 NDUFAF2 ACVRL1 ENSG00000288550 TMEM130 PDE7A ADGRA1
BCL7A TCAF2 BMS1 ERCC6 IKZF3 ARAF RNF125 CTSL TMT1B ABCB6 MAGEA1 TMEM80 BECN1 GAD2 BRF2 SYN2 CASKIN1 NMT1 ERGIC1 PNMA8A MRM3 TMEM170B PAAF1 TMEM168 ZNF184
SCN3B PCDHA6 ZNF680 RBM27-POU4F3 ADAMTSL5 RAB39B CCDC134 RIMBP3C PLPP1 CYBRD1 CXCL8 C1S ENSG00000283761 MTURN SCG3 CD34 MYLK GPX1 MSH4 RP2 UBE4B SMC2 CAPS FANCD2 SYN1
FAM199X ETS2 CUL4A FBXO7 WASF3 IMPACT NDRG4 ZNF251 THEM4 MYO16 PHYHIP CCPG1 ODC1 BCLAF3 GTF2H3 ENSG00000266076 UNC79 GSTCD CLEC11A TPPP3 ZNF304 GFPT2 MSH2 SMIM48 NKAIN2
ARHGAP31 KEL MEST THSD7A GRPR GPR119 HIF3A POU6F1 ORC4 BMPR1B DTX1 ATAD2B FAT3 CHID1 DEPTOR RPH3AL MSANTD2 NDUFB1 NEMF TFAM DGLUCY GOLGA1 HACL2 GGA1 LUM
PPP2R5A USP35 FOLH1 ATP8A2 EIF4ENIF1 DDO RPL34 PCNT TEK FILIP1 SNAI2 SHANK1 ENSG00000289724 CCAR1 PCDHGA6 ZNF146 ENSG00000255439 JAM3 TNFSF15 P4HA2 DLD ZBTB21 WRN KNDC1 CDR2L
PCDH20 SRCIN1 ABCA10 HERC2 GDAP1L1 ADM GOLGB1 RRP36 DFFB ENSG00000256646 NRAP LRP1B TMT1A LHFPL4 ARMC10 TMEM50B GRIN2A DPYD TATDN3 CRCP TENM4 RNF144B FUT8 ZDHHC17 ENSG00000285082
BMAL1 USP3 TMEM121B IGHMBP2 PDK4 ZNF527 RPL22L1 ZSCAN22 TMEM165 RNF14 ENSG00000261832 FER SHC4 ZNF583 NTAQ1 CCDC180 GPR12 NAA50 LZTFL1 STXBP3 SNX13 GSTA1 TSPAN2 SYT2 F3
EOGT MARCHF8 DSG1 H2BC10 GRM5 BTBD6 ARID4A PANK1 TBC1D17 ESR1 OSBPL1A CHCHD5 EPB41L1 SLC19A3 ROCK1 GPN1 UBXN6 SLC25A43 CCDC92 LHX2 STS ENSG00000289690 SCP2 CD24 CACNA1I
VPS36 FARP1 KIF7 SYTL5 ODF2L HAND2 APLF NCAPG2 NEXMIF SRGAP3 MAP3K10 TBC1D32 IQCE BRWD1 TENM3 TRAF5 MLC1 LIPG MYZAP SMIM14 RNF157 HHAT EMILIN3 ANKRD6 FIGNL2
GALNT1 PNO1 RNF169 ENSG00000262526 GRN TRPC5 DCHS2 MRAS FANCM UBAC1 CNTN3 TTC21B SLC24A3 RAB6B ZNF562 LIPE CXXC5 TAGLN3 PCCA RANBP3L FKBP5 SAXO6 SRD5A3 CLSTN2 STIM2
SCRT1 FAM241A FXR2 NTM ZXDB TSEN2 EFNA2 LDAF1 NDST2 AKAP8L PCDHA8 DYNC2LI1 ENSG00000260170 GNAZ ENSG00000290183 PPP1R12C MYRF CDKN3 IDH2 ATAD2 H4C12 PDIA3 ORC5 SLC4A8 CELA3B
ITGA6 TTC9 DNAJA4 PCDHB13 ENSG00000263620 PPIL4 PEX14 MFAP3L MRPS33 NEXN ELOVL2 PAK1IP1 IL10RB SYNJ2BP-COX16 SLC40A1 CRB1 TYSND1 PUM1 GPR68 GET1-SH3BGR NIPAL2 POTEF METTL3 ADGRF5 INPP4B
RPL31 THY1 MLLT11 ITGB2 ECHS1 GFRA2 BICDL1 FLRT2 NAIP ADCYAP1R1 OPHN1 RAF1 CENPB TIGD1 LZIC ADAMTSL2 EPB41L5 VASN DOLPP1 TRIM21 SYDE2 VTCN1 FNDC1 HMGXB4 ENSG00000284946
ANXA6 DESI1 SMIM29 GUCY1A2 TBC1D19 SYNE4 FBF1 RPS6KA5 LMTK1 SHLD2 MT3 ZNF134 CEP72 POLR3E OPRD1 ENTPD3 SRRM3 CPED1 ATP1B1 TIAM2 CLVS2 HDIP1 TAF6 PEAK1 ANO10
NELFCD ANKS1B WDR3 MCTP1 CLMB NNMT UBXN4 PTK6 EFEMP1 SCN2A TRAF3IP2 ENSG00000284461 OSBPL10 EDRF1 TFG CACNB1 EMC8 HENMT1 PELO PPM1L HACE1 ENSG00000261147 IKBKB ARHGAP11A-SCG5 APAF1
DPP6 GPN2 KLHL1 PRKCG ARVCF KLHL13 TEX14 TIPE1 LYPD6 ENSG00000284431 ENSG00000203546 PI4K2B UAP1 DSC1 EI24 TIPE3 DCTD EDNRB ZMAT2 SDHAF4 SYP ATP1A3 DES ENSG00000282218 PEX2
GABRA1 HPCAL4 SATB1 BARX2 BOK TRIM16 SCRG1 B3GNT9 ENSG00000286239 ST6GAL2 CCDC18 IP6K2 MYPOP LAMP5 RGS7BP SLC17A6 GNB5 SLITRK1 ZNF329 FGF14 GLUD1 LINGO2 AATF COA7 ZIC3
NXPH1 GNAI1 STX10 NOL4 ARMH1 ENSG00000280148 NELL2 ATP1B2 BEX2 GABRB2 USP9Y LACTB2 PTGR1 BCL2L2-PABPN1 ACAP2 EVI5 ZNF528 NME1 SNCB CREB3L4 TMEM59 CPT1B LARGE1 ZRANB2 PTGFRN
TADA2A SDC2 JADE3 BORA MYO1E DTD1 PSD4 ZNF536 SMIM11 IPMK C22orf39 NTRK3 DZIP1 SLC22A4 DDX46 ZNF230 CSGALNACT1 HIP1R CELF5 ADSS2 CPB1 ABHD18 ATP11C SERPINE2 SLC17A7
CENPL TSPAN7 HSPA4L LRRTM4 RBMXL1 TMEM256-PLSCR3 CEMIP SLC1A3 TOMM40L GARNL3 TMEM200A SOBP CCDC127 SGCB LEPR TMEM175 ENSG00000289758 TMEM108 ART3 TCEAL4 ETNPPL ALDH6A1 SWAP70 HECA TSTD1
ANKRD45 PSMG2 KCNT1 TPK1 THRAP3 CHUK VILL CXCL12 TMEM126B SYNGR1 PCDHA7 SLC30A4 SLC7A4 RFTN2 CALCRL GPRIN2 ENSG00000100101 RNASEK GBE1 SLC38A6 LMAN1 TMEM132D VASH1 SFT2D3 GAD1
UNC80 COX6B1 ATG3 ZNF280C ENSG00000285982 IL1R1 CMTR1 SHISA2 GLP1R LNX1 SUN1 TMEM179 GSC ENSG00000263020 MT2A CLEC2B MPHOSPH9 RAB2A TXK NAA80 S100A16 SYT14 ENSG00000283765 KIF22 C8orf44-SGK3
GJC2 SWSAP1 AMOT ASS1 UBR7 GOLIM4 L3MBTL2 SSBP2 CIRSR SIRAL2 WDR36 ADGRG7 RIC8B SPECC1L-ADORA2A VKORC1 UBE2A WDR25 TRHDE TBCB ERG SLC6A1 ASF1A ABHD3 EPHA7 HEXIM1
RABGAP1 SYAP1 MAP7D3 CYRIA ASRGL1 TSLIG2 IFT54 NCK1 THAP7 GLDC LACTB NDRG2 OTUD7A MAN1A1 RP9 STRAP CDH5 MAGOHB LIMS1 FYN FBXO32 CKAP5 HRC GRIK3 TRIM36
FARS2 PRPF38A ENSG00000249209 CLDN5 COL15A1 RIMS2 NBPF10 BEND6 TBCCD1 OSBPL9 EIF4E3 PLXNB1 CCDC184 CNPY2 NELFE CEP95 AREG GAL3ST3 COA3 FGF1 LYRM1 ENSG00000269590 SLC24A2 ME1 CPEB1
HSPA14 RHPN1 XRCC2 PORCN EXOSC1 SHMT1 GPATCH3 SHE TMEFF1 BOLA3 WWP1 THYN1 WWC3 ATXN7 XYLT1 CCDC81 AGPAT5 ZNF414 RNF207 MYL7 FAT4 ARHGAP6 RECQL5 PSMA1 LMTK3
HCN1 APOD TMSB15A FYCO1 JAGN1 NFRKB RNFT1 RCOR3 REG1A ENSG00000282278 SLC6A15 ENSG00000288721 SPTB DNAJC24 ENSG00000270299 KIAA0040 NEIL3 ADM2 ADGRL3 ZNF334 SLC25A16 SEMA4G CTBS COCH FBXO3
PTPRN2 FADD MROH7-TTC4 HNRNPLL CTC1 ENSG00000264813 IGFBP7 PMP22 CHDH RASGRF2 PARP4 EML1 SPRTN SCAMP5 NEU1 RNASE1 RALGAPA1 ZNF511 SMIM10L2B KCNMA1 TRAPPC2 HSPB6 KRABD3 DOP1B TMEM237
RNH1 ADAMTS10 SPON2 SCAPER GLCE ATP6V0C ENSG00000288674 MIS18A LRRFIP2 SIM1 BPHL BX664615.2 TRAPPC5 XXYLT1 SLC2A12 EPS15 PIBF1 H1-3 UVRAG RHCG MCUB MALL TBPL1 TSN METTL16
NUP62CL TMEM43 KLHL31 REG3A C10orf71 CPAP HECW1 MYOCD AEBP2 ZNF526 ZNF423 MRPL35 MME STAM CREB3L3 MSH3 DHX57 ZBED8 UBR1 CNTNAP2 ISL1 DGKB RUFY1 PRR7 SHPRH
POU3F3 NDC1 SLCO1A2 PPFIA2 EIF2S3B PRELP NUDCD2 PHYKPL CYP2J2 LRP2 TRAPPC9 OTUD1 ELP1 VPS28 SRRM1 RITA1 MYH10 ENSG00000288000 OGDHL RGS7 NKIRAS1 TBK1 NASP COL21A1 CCDC170
POGLUT1 H2BC14 CAB39 ITGA7 DNAJC7 THOC1 SOS2 DYNLL2 SOX2 PYGB PCDHA3 METAP2 UNC13C SLC2A8 CKM GLRX2 PCDHGA5 ABCB10 ODAPH PGBD4 RHOG WWOX NDE1 PCDHA2 RPS10
CEP57 DOCK7 RRAS2 SINHCAF MAOA APOL1 NEFM ALPL INHBB SLC36A4 ERCC6L ANKFN1 SLC1A2 ARHGAP11B CENPX CADM2 PTGES3 CDH2 DYNC1I2 ABCG2 RBP7 RBM19 MAD2L1BP ZFP37 CHRM1
CFAP20 FGF2 NOS1 FPR1 PRRT2 TARS1 ZNF662 TTR DGKG GABRR2 SRRM4 GPR4 EPHA5 BCL11B RHOQ ZFYVE28 MCTP2 ADH1B ENSG00000285839 RNF208 VXN ENSG00000269693 CLGN MMP16 M6PR
PSMD14 PRRX1 SLC41A3 UBTD2 COA6 FAM47E-STBD1 ASB7 ANKRD39 SIRT5 ZNF486 DTNB AFG2A INA ONECUT3 ST6GALNAC6-1 DEPDC1B CWF19L1 TMEM25 SLC25A45 AHRR ENSG00000283189 ADAMTS6 PODNL1 PIK3R1 CDC42EP4
STK39 SLC27A6 CRTC3 PCDHGA2 TCF4 TLCD4-RWDD3 LAMA1 ENSG00000290180 ARPIN-AP3S2 SFMBT1 EPHB3 LHX9 DDHD2 AMH C9orf85 PWWP3A PPT2-EGFL8 SLC66A2 ZDHHC1 ZNF510 ASAH1 ADAM19 ABI3BP SLC25A28 MERTK
RGS4 TXNDC12 PCDHA12 GRIA2 ABCC8 SAP30L EXOC4 CTSH RASA3 HAUS1 IFT70A SLC25A15 SPPL2B IL17RC FRRS1 HOOK1 ABCF2-H2BK1 ZDHHC7 KCNK12 ENSG00000173867 CLIC5 LMLN MAN1C1 ENSG00000264058 SOWAHA
BRINP2 MTBP MAGEH1 POU3F2 LINS1 SQOR LMO2 SLC7A10 RWDD2A ENSG00000289027 PRRC2B NR1H2 FOLR1 FNDC9 GNL3 HOMEZ CPLX1 ENSG00000272305 CLEC16A GPR39 ENSG00000273734 CHST10 NEUROD6 TBCEL MTA3
ETF1 SEMA5B HMGN4 SPOCK1 TTYH2 PAXX CEP70 XKR4 KCNK9 CREBL2 HEMK1 IL6 STT3A EIF1AX TRAM1L1 SYNDIG1 HIRIP3 TAX1BP1 SEMA6B IL1RAPL2 CORO7-PAM16 CD109 MYL9 TLCD5 ABCC9
SIRT1 GPX7 PDZRN3 ENSG00000288894 ATP2B3 TARBP1 MYO15B GET4 DNER PCDHA5 CYP7B1 CCNE1 SLC38A4 ELMOD1 EEF1AKMT4-ECE2 ENSG00000285253 C11orf86 FRMD3 PCNX2 KLHL25 CLCN4 KCTD7 TMEM147 SDS POLA2
MAP2K6 SIAE SUMO1 ATG10 TENM1 SYT16 ITIH2 APBA1 DHRS13 NUFIP1 DLG2 TNFRSF11B AGGF1 IFT172 ZNF655 NEIL2 PSMA7 SPNS2 RASGEF1C MYLIP PPWD1 EXOC6 PIGA RAPGEF5 ENSG00000291239
SERPINB6 UQCRB MRPL12 AMER2 PTN PLEKHH2 RPL13 ITIH3 TBX5 ATP10D SERF1B PIERCE2 CHCHD3 PBXIP1 CERS1 ACAN MEGF6 KCNH2 RUNDC1 RBBP5 OTUD3 SEZ6L PABIR2 PELI2 EPCAM
SERPINF1 BTF3L4 ZNF143 CACNB4 ATP8A1 PCDHGC4 HCCS SNRNP70 SCUBE3 DGKZ CCDC57 RASA4 FAM50B MYSM1 DCUN1D4 RFX4 TTN RAP1GDS1 ANKRA2 STIL DNAJC17 HSPA12A NUP133 RASSF7 BBIP1
INSM1 PPP1R10 DDAH1 CTXND1 DNAAF11 NNT MRPS23 CUX2 C1orf210 QTMAN SLC4A3 CLMP COX7B SEMA6D ZNF638 UBE2QL1 EIF4H RALA KIF13A ADAM23 PPP2R5E PAFAH1B1 GPR156 EMB PDIA5
ENSG00000284820 STAC CARHSP1 SNX14 BIVM-ERCC5 GPS2 SH2B3 EGFLAM NCAM1 TNFRSF13C AMACR APH1B EID3 NAMPT SORCS3 ZFYVE19 PPIP5K1 GAS1 BROX NR2F2 PLEKHB1 XPA CELA2A TRIM39 AGT
MMAB TMCC2 ENSG00000289720 CHGB PAK5 DNAJB11 C12orf43 OPRM1 ARHGAP44 TMEM91 GPRASP3 ENSG00000289282 LEF1 MYT1L TSR3 TMF1 PGM2 TRPM2 STX1B ABHD12 IGFBP2 SMIM45 GGA2 MYOM1 PTCHD1
ARHGAP20 ACSL6 CNR1 WWC1 SNCG SLC32A1 CORO2B FEM1C ULK1 SCN2B ENSG00000258529 B4GALNT3 ZNF189 HOXD1 TDRD7 GAB2 GPM6B ZFP92 PRKCQ RPL27 KCND3 TENM2 PTPRK IGFBPL1 ARHGEF28
APOO KRT222 TUG1 GCH1 SLC31A2 TMEM143 PDCD10 NEMP2 DIO3 SEC62 MATR3 PEX3 CCSAP FCHO1 SFN ANK3 ARID3C RAPH1 MRPL58 MAGT1 ARMCX1 TUBA1A CREM OTX1 ZC3H10
RAB40B HNRNPUL2-BSCL2 SDHAF3 ATP1A2 AP4B1 OLIG1 CCDC51 CCKBR ENSG00000272772 B3GALT9 FABP6 GDPGP1 CIT NSUN7 ADAM12 ATP6V1G2-DDX39B POC1A RAB5C RPP40 STOML2 TIE1 LMOD2 PCDHGB3 ENSG00000125695 TDP2
TMEM250 RIPK4 VWC2L UVSSA RAPGEF4 LRCH2 ZNF608 SMIM3 CAMKK1 PCBD2 SLITRK2 GRM1 SELENBP1 CTBP2 YTHDF2 NDUFA6 AJAP1 CEL MAGIX NBPF12 GPR173 PCDH11X LRRC73 HSD17B12 FRMD4A
FBXO17 NCR3LG1 GDA NPTX1 ACTBL2 PDS5B PLCG1 AMPH ZNF747 CCDC149 VSTM5 NUTF2 STK26 HLA-DQB2 PHKG1 DERPC INO80B-WBP1 HNRNPA3 ENSG00000288053 FRRS1L ACOX3 ABLIM2 UTP14C NRG3 SLC26A2
ENSG00000284969 KLHL32 DACH1 SAMD12 RNF135 ODF2 APBB3 NEK3 UNC45A S100A2 IGFBP5 SLC7A11 CHMP3 FLT1 ST3GAL3 LRRC7 NDST3 FSBP PLXNA2 IDH3B NTMT1 RLIG1 USP27X SGMS2 ADRA1A
ENSG00000250349 NSA2 MAP9 CALB2 KTN1 RCL1 ORM2 MTMR7 TP53I13 MAP3K8 SUPV3L1 CEP170 HDAC9 TERF1 SLC15A2 ZMAT5 TGDS FBXO33 ANGPT2 RASGRP1 PC INS-IGF2 TRDMT1 ATP5MC1 IFNB1
FMOD PPP2R3B ENSG00000264187 ZC3H11B NIPSNAP2 NOL3 PXMP4 FAM169A SNRPD2 FASTKD2 CDH9 CDC42EP2 DCX PCDHAC2 PAX6 MBTD1 ZNF784 INIP CFAP36 FZD9 RNF2 FA2H MNAT1 DHX40 SRSF3
ROBO2 SIAH3 ESRP1 LOX ZNF677 PIK3R4 FAM161B SEL1L3 ZNF687 TSPAN11 TBCK CAVIN2 JAG2 CGREF1 ATPSCKMT SETD3 SOX6 C5AR2 C2CD5 FBXO5 EDARADD GPR21 HDX VAV3 H3C8
PCDHGB2 FRK MAG PSME1 LAMA4 EFR3B LIMA1 BTBD9 ENC1 SPAG1 SMPD1 TACC3 RANBP6 TMEM176B SPR ENSG00000288698 SPON1 NAA16 ENSG00000285868 QNG1 MAGED2 TSPAN13 CXXC4 NSUN2 RBM41
MAIP1 FBXO10 EPHB6 ARL4C HSF1 RAB39A SMIM1 PEX39 SRGN TUBE1 P2RY13 N4BP2 TRPC1 RSRC1 SLTM TMEM178A RBM8A PARVG ENSG00000272897 HSD17B11 HTD2 CACNA1A MDK LAPTM4B ENSG00000273025
SLC39A3 GLUD2 PDGFC ZBTB22 EPHA3 PET117 ATG4C TMEM87B SIL1 DLC1 ENSG00000289695 SHROOM2 STK10 PTPDC1 NADK OGFOD2 CX3CL1 PLPPR1 TAF6L ADH1A NLRX1 CCDC15 ECE2 EDA2R CHRNA5
